Organism: Drosophila melanogaster
Source: GTRD 18.06
Method: at least one ChIP-seq meta-cluster of the factor in the promoter, -1000 to +100 bp from the transcription start site

Bound genes (921):
prage, app, Msr-110, SCOT, CG9147, Tsp42Er, CG42260, CG14965, CG16762, FBgn0053199, CG44838, lncRNA:CR44421, jigr1, lncRNA:CR45643, Ugt301D1, CG13016, RhoGAP19D, CG3638, mRpL20, gammaTub23C, sgll, Hr96, chn, CG3587, CG1792,
CG8067, CG11275, Neurl4, CG32243, yin, bowl, RpS5a, CG12935, chas, CG34206, Irbp, SLC5A11, lncRNA:CR32660, CstF64, CG9921, CG1275, CG12643, CG3698, lncRNA:CR42794, CG10962, swa, ITP, CG32687, tRNA:Val-TAC-1-1, CG33331,
fw, Tsp42Eq, par-6, CG10098, IntS4, Chro, CG42353, Tak1, AMPdeam, gro, tRNA:Glu-CTC-3-1, CG8420, asRNA:CR45999, CG15822, CG14636, RpL41, osp, l(2)k09848, FBgn0266452, CG18428, Ugalt, snoRNA:Psi18S-1347a, Chchd2, blw, FBgn0086030,
snoRNA:Or-CD11b, sm, Piezo, lncRNA:CR44096, Ptpmeg2, CG31224, Tpi, lncRNA:CR44547, dysf, CG2004, CG11892, eIF1, CG10237, CG3699, MFS18, CG7394, 14-3-3zeta, CG42363, CG13917, Gapdh2, hid, lncRNA:CR44339, CG43736, RluA-1, CG2258,
magu, aph-1, Drip, scaRNA:MeU5-C46, RpL17, RpLP0-like, Sgs5, Apoltp, Sptr, Hip14, Hpf1, lncRNA:CR45754, CG10467, chb, sds22, Ldh, Targ3, CG42542, mal, bib, lncRNA:CR32636, Hsp67Bc, sloth2, FBgn0086031, mir-4981,
CG15172, asRNA:CR45908, CG1227, CG12909, CG14853, lncRNA:CR44985, Tbcd, CG32512, lncRNA:CR45668, CG13807, CG4860, CG2930, capu, 140up, CG5910, Hers, CG7992, CG42524, EMC4, bbx, eIF2Bbeta, lncRNA:CR44712, Alh, CG13933, CG17260,
lncRNA:CR45595, alphaCOP, mAcon1, CG7806, CG1640, Cht7, RpL18A, CG13101, CG43346, mRpL23, snoRNA:Or-CD11c, E(z), E(spl)m2-BFM, MED27, lncRNA:CR45460, ImpE3, jbug, tral, Hsp60A, lncRNA:CR45568, Nepl20, CG13501, pbl, pnut, C3G,
CG3919, eEF1gamma, stg, asRNA:CR42254, Idgf6, Icmt, Adck1, pigs, muskelin, FucTB, CG2540, CG31807, CG17104, CG2816, C1GalTA, CG31638, DIP1, CG3071, CG32590, CG45065, Grx5, snoRNA:U49:66Da, CG34056, BEAF-32, tth,
CG4199, snoRNA:Psi28S-3327a, imd, cry, Jhbp2, CG6044, RpS25, CG10338, CG32100, Rab39, His3.3B, rdx, CG15646, Mer, Sk2, wrd, lncRNA:CR44149, Tom7, tty, CG3165, Ank2, CG3032, Pdrg1, Cnx99A, Ufsp1,
lncRNA:CR45906, Cbs, Sobp, CG8209, MESR4, Ns2, tzn, TRAM, CG7099, or, SAK, MFS10, CG12093, Atf3, CG7632, goe, RpL32, mthl5, CG1785, btsz, Fhos, Acbp1, Hmbs, rgn, tin,
Sdr, CG8004, LeuRS-m, Phyhd1, CG8490, elm, ds, Cdk12, Elp6, Ran, RpS21, CG6415, nebu, Dhod, lncRNA:CR43963, CG17816, snoRNA:U49:66Db, Aptx, CG4820, Dus2, CG8360, CG4658, CG13566, DCP2, CG3788,
Lip3, CR15345, CG15771, trio, fz3, CG31262, CG42694, CG11357, Hsp22, Gbs-76A, CG11964, CG8036, mRpL41, Ent2, CG7342, for, Alg3, l(1)G0320, sti, Hsp83, CG1635, lncRNA:CR44503, Kank, Elp5, smg,
Ciao1, CG5131, Cp190, Best1, Usp30, sqh, CG10694, lncRNA:CR44895, mlt, Sox14, CG3609, dod, CG7328, FBgn0033356, Gprk2, lin-52, CG43814, lncRNA:CR44605, sgg, Hem, CG6330, anox, Atg18a, CG15011, asRNA:CR43257,
CG1208, E(spl)m7-HLH, CG6204, mts, Coq7, CG12499, CG3552, Glyp, M1BP, pyd, mgr, CG12194, CG11151, CG7849, RpS10b, CG31076, CG42671, bbg, Tango2, CG5498, Phs, htk, Obp83g, CG8419, Lpin,
tutl, CG10660, AnxB10, CG34309, CG34126, Hs2st, Acsf2, pirk, Miro, CG15096, Jheh1, RhoGDI, lncRNA:TS2, X11L, Ing5, Dys, DNaseII, CG7737, CG10903, CG9981, CG42587, slv, Cyp6u1, ASPP, CG10555,
CG8202, CG32182, CG8353, p38a, Polr2B, Trmt61, lncRNA:CR44709, ninaG, GrlHz, MED6, Cpr62Ba, msi, CG43345, asRNA:CR45136, RanGAP, Bem46, ERR, Rtca, CG11898, CG2003, fng, RapGAP1, Cds, Pex11ab, Ac13E,
CG30411, CG4593, Cchl, mRpL53, lncRNA:CR44966, CG16721, Fmo-1, CG32115, CG34417, Helz, MYPT-75D, pre-mod(mdg4)-V, CG5098, Cpr72Eb, pre-mod(mdg4)-U, asRNA:CR44998, Gorab, CG14762, Mst36Fa, Mppe, CG4496, CG5254, CG45544, aru, SerRS,
CG3437, mgl, twz, Pal1, CAH3, lncRNA:CR44636, Cht11, asRNA:CR46264, Fbw5, CG7330, ZnT63C, lncRNA:CR44867, CG1632, CAP, PolD1, Duox, Sdb, CG5758, CG14968, FBgn0266441, CG13390, E(spl)mdelta-HLH, CG31176, CG44569, Sfp26Ad,
CG10602, CG9706, moody, lncRNA:CR44589, org-1, FucTA, CG32767, Ac78C, Cpsf100, TH1, Sarm, Rrp40, bark, sut1, CG11309, asRNA:CR45827, comm2, CG5541, ND-ASHI, PGRP-LB, DhpD, egl, Taf4, asRNA:CR44431, Kal1,
BtbVII, Fas2, Xbp1, CG9641, NK7.1, U2af50, cm, Stt3A, CG34288, Syx4, Setd3, CG3857, CG8892, Rdh1, CG5757, Wdr37, lncRNA:CR43940, loco, CG45064, mRpS2, CG5001, ND-42, FBgn0026370, fkh, Lon,
Dbct, CG1309, lncRNA:CR33218, CG17896, Btk, Syp, FBgn0028336, tRNA:Gln-TTG-2-1, CG34289, asRNA:CR44429, Mon1, grp, CG8372, CG31886, sick, bves, lncRNA:CR44091, PolD2, PIG-Q, t-cup, ckn, row, nej, Pgant9, Mcad,
brwl, hfw, CG13631, CG15390, CG17075, klar, pre-mod(mdg4)-Y, dpr20, CG3348, Top1, subdued, Acat1, CG34316, Karl, RpS27, ver, asRNA:CR45928, asRNA:CR45682, tRNA:Tyr-GTA-1-8, ph-p, InR, CG15784, glob1, FBgn0264816, CG12116,
CG4497, CG8132, CG9004, Chd1, Karybeta3, CG31808, numb, shop, CG9471, CG5188, ArgRS-m, snoRNA:Psi28S-1232, Smn, asRNA:CR45281, HPS1, Shrm, CG9021, CG13384, Sptz, CG3009, CG4914, Tob, Usp12-46, Cyp6t1, CG5611,
Tnpo, lncRNA:CR44760, Fkbp14, CG34376, Gpdh1, AGO1, Atg2, CG7029, P5CDh1, Nmda1, CG1943, beta4GalNAcTB, CG33332, bgcn, Rrp1, Rrp6, CG34280, oxt, CG12118, SkpA, pds5, snoRNA:Or-CD11a, GILT2, Dp, gw,
HEATR2, lncRNA:CR45168, CG3270, lncRNA:CR44723, IleRS, CG13896, dpr14, mdy, Art3, vers, Osi24, Amun, Ucp4A, wdb, Seipin, Ssl1, Sf3b6, lncRNA:CR44635, can, dup, rau, Dysb, Mnat9, RNaseZ, CG7988,
CG42268, Tsp3A, pre-mod(mdg4)-X, CG1812, lncRNA:CR43700, mrt, SLIRP1, Tsp42El, Smyd3, sdk, Alp12, Pyroxd1, lncRNA:CR45459, rdgB, pes, Fatp2, zf30C, CR43727, CG11723, pre-mod(mdg4)-C, Nup37, shep, CG10958, fru, snoRNA:Irbp-a,
rdgC, Ankle2, pre-mod(mdg4)-AE, l(3)04053, loj, CBP, CG17574, prtp, pre-mod(mdg4)-AD, tRNA:Tyr-GTA-1-7, Rdh, veil, lncRNA:CR44748, CG34213, Inx7, fray, nord, asRNA:CR44512, Mob2, CG33155, Pdp, HP4, CG14207, CG1607, Sqor,
lncRNA:CR43988, ND-75, mrj, conv, tank, CG43120, pelo, lncRNA:CR31840, CG32982, fbl, lncRNA:CR31044, CG6927, CG10433, elav, pdgy, Cnep1r2, tyn, px, CG1142, CG13921, CG7183, AsnS, CG17982, sloth1, sp3,
CG42240, Tcs5, CG32264, tRNA:Leu-CAA-2-2, cue, GNBP2, Dh31-R, CG17028, lncRNA:CR43126, CG10165, Ctf4, CG4338, Dph1, SMC6, CG10383, pre-mod(mdg4)-W, Kpc1, tRNA:His-GTG-1-3, Rsbp15, pico, ReepA, Ids, CG14258, orb, scat,
Nepl19, Aven, Mybbp1A, CG42747, RasGAP1, lncRNA:CR45399, Src64B, trol, Mec2, Rhp, mei-41, cher, POSH, lama, deltaCOP, Usp5, CG18622, out, CG11041, lncRNA:CR34335, CG7369, Mtl, RpL22, cnc, ben,
Traf4, Dsp1, CG13919, CG17778, Rab5, RpL34a, Hmt4-20, Ino80, Mal-A5, unc-5, Gart, myd, lncRNA:CR43287, lncRNA:CR45650, Eno, tRNA:His-GTG-1-2, Msp300, Flo2, RpL36, CG3625, Syx1A, RpL14, CG10600, UK114, Adgf-A2,
CG15905, Dtwd2, CG8306, stwl, CG8320, Hexo2, CG8079, Dad1, CG8142, lncRNA:CR44546, CG13082, Zn72D, Sys1, sNPF, spn-B, spidey, Reg-5, Gs2, CG2246, CG10527, CG9399, bic, olf186-M, CG10747, CG13898,
CG14100, pre-mod(mdg4)-AB, whd, Pax, CG3104, Brf, Smg5, lncRNA:CR44620, CG2211, CG7379, fliI, chif, NaCP60E, Fsn, Mgstl, eIF4EHP, CG11170, CG42362, pre-mod(mdg4)-E, CG13516, CG33792, Spred, Reck, asRNA:CR46082, lncRNA:CR42657,
PIG-F, CG7810, aus, CG5846, Nelf-E, CG4408, shn, Rack1, rumi, Psa, pod1, Cdc16, CG9815, CG6178, lncRNA:CR45585, mRpS10, RpL28, Ir94h, Vha100-2, CG15027, CG11710, Snx21, Trmt6, CG8100, Treh,
GCS2beta, Mad, Sgt, eIF6, l(2)34Fd, GstE13, Dp1, GstT4, CG33080, FBgn0036999, tst, CG5888, CG7943, tmod, CG13018, CG31778, spri, Gcn5, lncRNA:CR43716, Dpit47, CG5555, CG9522, dnc, CG12316, Phf5a,
Tina-1, FBgn0259700, CG1774, PNPase, RpS28b, Uba2, Fbxl4, CHMP2B, Svil, GNBP1, CG2993, CG33116, lncRNA:CR43704, Thor, CG8034, gce, Reph, FBgn0003328, RpL34b, CG4558, CG6770, yps, lncRNA:CR43399, Cyp317a1, Mur2B,
EMC6, CG17726, RpS4, amon, CG7694, CG18128, park, CG4586, CG7627, temp, CG3740, Dic1, CG8188, CG42394, asRNA:CR46145, CG13085, Trp1, Act5C, fzr, CG17294, CG18480

Factor: OdsH (Ods-site homeobox)
